# vacuolar proton-transporting V-type ATPase complex assembly

Organism: Xenopus tropicalis
Source: Gene Ontology annotations
Aspect: biological process
Evidence codes: IBA biological aspect of ancestor; IEA electronic annotation

The aggregation, arrangement and bonding together of a vacuolar proton-transporting V-type ATPase complex, proton-transporting two-sector ATPase complex that couples ATP hydrolysis to the transport of protons across the vacuolar membrane.

Genes annotated directly (3):
- vma12 (vacuolar ATPase assembly factor VMA12): acts upstream of or within, IEA
- vma21 (VMA21, vacuolar ATPase assembly factor): acts upstream of or within, IEA | involved in, IBA
- vma22 (vacuolar ATPase assembly factor VMA22): acts upstream of or within, IEA

Identifier: GO:0070072
Parent terms: is a proton-transporting V-type ATPase complex assembly
